C7orf25 (Homo sapiens): relations recorded in curated interaction databases

C7orf25 interacts with BRD4 (IntAct) [PMID 16169070]; CCT7 (HPRD) [PMID 16169070]; CEP70 (IntAct/BioGRID) [PMID 21900206]; CRYM (IntAct/BioGRID) [PMID 21900206]; DACT1 (IntAct/BioGRID) [PMID 21900206]; DHX38 (IntAct) [PMID 37219487]; EZH2 (IntAct/BioGRID) [PMID 21900206]; FRA10AC1 (IntAct/BioGRID/HPRD) [PMID 16169070]; FYN (IntAct/BioGRID) [PMID 21900206]; FZR1 (IntAct/HPRD) [PMID 16169070]; GTPBP1 (IntAct/BioGRID) [PMID 32296183]; HAP1 (IntAct/BioGRID) [PMID 21900206]; HEXD (IntAct/BioGRID/HPRD) [PMID 16169070]; INTS6 (IntAct) [PMID 37219487]; MTOR (IntAct/BioGRID) [PMID 21900206]; MUC5B (IntAct/BioGRID) [PMID 26186194, 28514442]; MX1 (BioGRID) [PMID 25447205]; MYH14 (BioGRID) [PMID 26186194]; NGEF (IntAct/BioGRID) [PMID 21900206]; PTN (IntAct/BioGRID) [PMID 21900206]; RANBP2 (IntAct) [PMID 37219487]; RASSF1 (IntAct/BioGRID) [PMID 21900206]; RPL36AL (IntAct/BioGRID) [PMID 21900206]; SF3B2 (IntAct/BioGRID) [PMID 21900206]; SNRNP70 (BioGRID) [PMID 29802200].
C7orf25 interacts with TARS1 (IntAct/BioGRID) [PMID 25416956]; TUBB2A (IntAct) [PMID 16169070]; UBE2D1 (IntAct/BioGRID) [PMID 21900206]; WLS (IntAct) [PMID 28734904].